Phenotype: normal DNA replication
Species: Schizosaccharomyces pombe
Database: PomBase single-locus phenotype annotations
Description: A cellular process phenotype in which DNA replication is normal (i.e. indistinguishable from wild type).
Identifier: FYPO:0001133
Parent terms: is a normal cellular process
Child terms with annotated genes: normal premeiotic DNA replication (24); normal mitotic DNA replication (5)

Genes whose perturbation gives this phenotype (6):
- mcm2 (MCM DNA helicase complex subunit Mcm2): mcm2+ (wild_type, Overexpression, gel electrophoresis) PMID:8838655
- mcm5 (MCM DNA helicase complex subunit Mcm5): mcm5+ (wild_type, Overexpression, gel electrophoresis) PMID:8838655
- rpt2 (proteasome regulatory particle base subunit RPT2): mts2-1 (unknown, Not assayed or wild type, Flow cytometry data) PMID:8247131
- cdc8 (tropomyosin): cdc8::ura4+ (disruption, Not assayed or wild type, cell growth assay) PMID:1436080
- cdc17 (ATP-dependent DNA replication ligase Cdc17): cdc17-K42 (amino_acid_mutation, Not assayed or wild type, Other) PMID:597860
- cdc20 (DNA polymerase epsilon catalytic subunit Cdc20): cdc20-D276A,E278A (amino_acid_mutation, Not assayed or wild type, Flow cytometry data) PMID:34228709

Further genes annotated to more specific terms (27):
- bgs1 (primary septum and spore wall linear 1,3-beta-glucan synthase catalytic subunit Bgs1)
- cdc18 (MCM loader)
- cds1 (replication checkpoint kinase cds1)
- chk1 (protein kinase Chk1)
- cti1 (Cut3-interacting exosome subunit Cti1)
- mcm4 (MCM DNA helicase complex subunit Mcm4)
- mde2 (protein Mde2)
- mei2 (RNA-binding protein Mei2)
- mei4 (DNA-binding forkhead transcription factor, meiotic Mei4)
- meu10 (GPI-anchored protein Meu10)
- meu14 (sporulation specific PIL domain protein Meu14)
- mfr1 (ubiquitin ligase Mfr1)
- mis3 (rRNA-processing protein Mis3)
- pat1 (serine/threonine protein kinase Ran1/Pat1)
- rad3 (ATR checkpoint kinase Rad3)
- rad4 (BRCT domain protein Rad4)
- rec10 (meiotic recombination protein Rec10)
- rec12 (DNA topoisomerase type II (DSB-forming) Rec12/Spo11)
- rec15 (meiotic recombination protein Rec15)
- rec7 (meiotic recombination protein Rec7)
- rep1 (MBF transcription factor activator Rep1)
- sme2 (ncRNA)
- spo4 (serine/threonine protein kinase (DDK family) Spo4)
- spo5 (meiotic RNA-binding protein 1)
- spo6 (Spo4-Spo6 kinase complex regulatory subunit Spo6)
- top2 (DNA topoisomerase II)
- ubi4 (ubiquitin)
